Organism: Mus musculus
Source: miEAA, GO Annotations indirect mature

microRNAs (8):
mmu-miR-298-5p, mmu-miR-1195, mmu-miR-483-5p, mmu-miR-709, mmu-miR-3089-5p, mmu-miR-338-3p, mmu-miR-3059-5p, mmu-miR-546

microRNA set: negative regulation of lipoprotein lipid oxidation (GO:0060588)
